Organism: Homo sapiens
Source: ChEA3 tissue library, fibroblast
Content: genes co-expressed with the factor in samples of this tissue

Co-expressed genes (300):
RP11-451G4.2, CD226, RNF122, SPATA17, PLD5, FAM184B, IL5RA, MARVELD3, CACNA1A, RSKR, PTAFR, LRRC4C, RAD52, GDPGP1, C16orf54, HNRNPA1P40, UBTFL9, MTHFD2P1, LIPH, RP11-334E6.2, FGF12, ZNF280B, RHD, MIX23, LANCL3,
ERBB3, RP5-994D16.11, GABBR2, LYPD4, HTATSF1P1, XKR4, TIMM50, DPP6, EEF1A1P31, EYA1, ZNF268, BTBD7P1, RP11-44M6.3, AMER3, CFAP157, SPATA4, BCDIN3D, SLC3A1, GJD2, FFAR2, PPIL6, FBXL17, LLNLF-187D8.1, TRIM72, KLHL30,
TOX4, NOG, PCDHB1, RP11-154D6.2, RSRC1, CELF4, MOGAT3, ARID3A, HRK, SULT1A1, CNKSR2, KCNJ3, VAMP2, SLC29A4, CTD-2299E8.1, PDE11A, RPL32P3, HDHD3, PIGX, EMX2, EFR3B, DLX6, U2AF1L4, STK31, METTL16,
PEAK3, ZC2HC1C, CNDP1, PGBD4, TNFRSF25, RRN3P3, CCR4, RBM22P2, MMACHC, PCDH17, PPM1N, ZSWIM1, ZNF320, SLITRK5, ITPRIPL1, RP11-93O17.2, AC000367.1, RBFOX3, UBTFL11, GPR35, SHROOM1, ZNF397, LMO3, HOMER2, SFI1,
ZNF578, AC091493.1, RPS3AP46, CCNI2, KCNMB1, USF1, KIAA1210, LDB3, TTC39C, SP110, HIF3A, DNASE1, SLC26A4, MS4A2, RP11-617J18.1, POU2F3, SDC3, GPLD1, LRRC37A, RP11-503N18.5, ZDHHC15, HNRNPA1P54, HMGN1P14, TRIM41, ZBTB20,
PRCP, ZNF333, TNFSF13B, SLC25A48, BCORP1, MRPS23, RAB12, STRIP2, ARHGEF26, SERAC1, PRRT3, CACNA1E, NOX4, SLITRK4, PER2, SCUBE1, DCUN1D3, RPSAP48, FAM124A, PPARA, SIX3, GPR83, RP1-34L19.1, TIPE1, KLHL34,
ZNF891, SHOX, RP11-111M22.2, TNFRSF13C, LIN52, EMP2, TRIML2, FILIP1, ZNF70, CEP41, COMMD4, SUZ12P1, SCYL3, ZNF527, BPNT1, CASZ1, MIA2, RP11-38O23.4, SLITRK1, SLC35F1, SSH1, FADS3, KXD1, GRIN2A, NIFKP4,
ZNF66, SH2D3A, VRK3, FCGR2A, ADNP, SCN2B, KCNJ15, GFOD1, LTB4R, CCNL1, CAMK2B, RP11-113I24.1, ZNF414, CNR2, BTN3A2, CADPS, RP11-15G8.1, HAUS5, STAG2, HEPACAM, PRKN, CACNA1D, DAW1, RP3-455H14.1, CD3G,
EFCAB11, CDKL1, MS4A10, DCLRE1C, ANKS4B, EMC3-AS1, CSMD1, ACSL6, MAFF, RGS9, LGI1, GRM3, PCDHGB6, TLR10, NPAS3, MPZL3, ZNF26, FMR1, RAD51C, ZNF652, NEK5, PIAS2, PCDHB9, DAAM1, ANKRD13D,
MDGA2, ZNG1E, PCDH9, SYT14, RIPOR2, ZNF200, KSR2, PLEKHA3, ADH6, STK33P1, BTNL9, GCNT3, OR7E126P, RP11-820K3.2, MYOG, TMEM68, CCNB3P1, PRRG3, C10orf67, PTGIR, KLHL33, GPALPP1, RP11-43P5.1, RP11-286N22.8, RP11-284H12.1,
RP11-373F14.1, AC005042.1, AC006499.9, AC007322.5, AC008622.1, AC008641.1, AC008746.10, AC010154.2, AC010518.3, AC011380.1, AC012363.1, AC015818.6, AC016734.1, AC017019.1, AC018902.1, AC022210.1, AC026449.1, AC055866.1, AC063956.1, AC063956.2, AC069499.1, AC073130.2, AC087499.8, AC098784.1, AC104581.1,
AC105009.1, AL135842.1, AL138751.1, AL158839.1, AL162426.1, AL356135.1, AP001888.1, CH17-184J24.3, CH17-184J24.4, CH17-184J24.5, CH17-212P11.6, CH17-220P3.1, CH17-220P3.2, CH17-220P3.3, CR759815.1, CR847794.1, CT476828.1, CT476828.10, CT476828.12, CT476828.13, CT476828.14, CT476828.15, CT476828.16, CT476828.17, CT476828.18

Transcription factor: RHOXF2B (Rhox homeobox family member 2B)
